Organism: Drosophila melanogaster
Source: Gene Ontology annotations
Aspect: molecular function
Further genes annotated only to more specific terms: 543
Evidence codes: IBA biological aspect of ancestor; IDA direct assay; IEA electronic annotation; IMP mutant phenotype; NAS non-traceable author statement

Genes annotated directly (10):
- ovo (ovo): enables, IMP (part of transposition) PMID:18791225
- E(spl)m7-HLH (Enhancer of split m7, helix-loop-helix): enables, IDA (has input erm) PMID:28899667; IEA
- mTTF (mitochondrial transcription termination factor): enables, IDA PMID:12626700; IBA
- E(spl)mdelta-HLH (Enhancer of split mdelta, helix-loop-helix): enables, IDA (has input erm) PMID:28899667; IEA
- E(spl)mbeta-HLH (Enhancer of split mbeta, helix-loop-helix): enables, IDA (has input erm) PMID:28899667; IEA
- dpn (deadpan): enables, IDA (has input erm) PMID:28899667; IEA
- kipf (kipferl): enables, IMP PMID:36193674
- msl-2 (male-specific lethal 2): enables, IDA PMID:38471568
- E(spl)mgamma-HLH (Enhancer of split mgamma, helix-loop-helix): enables, IDA (has input erm) PMID:28899667; IEA
- E(spl)m3-HLH (Enhancer of split m3, helix-loop-helix): enables, IDA (has input erm) PMID:28899667; IEA

Genes annotated directly: enables, IEA (6):
CG42741, opa, HLH4C, lmd, pho, hry

Genes annotated directly: enables, IBA (10):
- CG34367 (uncharacterized protein)
- unc-4 (unc-4)
- OdsH (Ods-site homeobox)
- slp2 (sloppy paired 2)
- Vsx2 (Visual system homeobox 2)
- exex (extra-extra)
- mTerf5 (mitochondrial transcription termination factor 5)
- lbl (ladybird late)
- lbe (ladybird early)
- Vsx1 (Visual system homeobox 1)

Complexes and other annotated entities (2):
- Myb-MuvB transcriptional activation complex: enables, NAS PMID:28522430
- Testis-specific meiotic arrest complex: enables, NAS PMID:17403774

GO term: sequence-specific double-stranded DNA binding
Binding to double-stranded DNA of a specific nucleotide composition, e.g. GC-rich DNA binding, or with a specific sequence motif or type of DNA, e.g. promotor binding or rDNA binding.
Identifier: GO:1990837
Synonyms: sequence-specific dsDNA binding
Parent terms: is a double-stranded DNA binding; is a sequence-specific DNA binding
Child terms with annotated genes: rDNA binding (4); transcription cis-regulatory region binding (541); DNA replication origin binding (10); P-element binding (2); satellite DNA binding (4); piRNA cluster binding (1)
